Organism: Xenopus tropicalis
Source: Alliance of Genome Resources disease annotations
Evidence codes: IEA electronic annotation

Associated genes (1):
- col2a1 (collagen, type II, alpha 1): implicated via orthology, IEA based on COL2A1 (Hsa)

Disease: Legg-Calve-Perthes disease
An osteochondrosis that results in death and fracture located in hip joint.
Identifier: DOID:14415
Synonyms: Calve - Perthes' disease; coxa plana; juvenile osteochond-hip/pelvis; juvenile osteochondrosis of hip and/or pelvis; juvenile osteochondrosis of hip and pelvis; LCP
Parent terms: is a osteochondrosis; is a Femur Head Necrosis
